Organism: Mus musculus
Source: TFLink, small- and large-scale evidence

Targets (1):
Olig1

Transcription factor: Znf488 (zinc finger protein 488)
